Organism: Homo sapiens
Source: Harmonizome dataset GO Biological Process Annotations
Set type: biological process
Association: gene-biological process associations from curated gene annotations
Measurement: association by literature curation

Genes (9):
- ABCD2 (ATP binding cassette subfamily D member 2)
- AKT2 (AKT serine/threonine kinase 2)
- CPT1A (carnitine palmitoyltransferase 1A)
- FABP1 (fatty acid binding protein 1)
- IRS1 (insulin receptor substrate 1)
- IRS2 (insulin receptor substrate 2)
- PLIN5 (perilipin 5)
- PPARA (peroxisome proliferator activated receptor alpha)
- TWIST1 (twist family bHLH transcription factor 1)

Gene list: positive regulation of fatty acid beta-oxidation
Any process that activates or increases the frequency, rate or extent of fatty acid beta-oxidation. (Gene Ontology, GO_0032000)
Link: http://amigo.geneontology.org/amigo/term/GO:0032000
